# nanog (nanog homeobox) (part 3 of 3)

Organism: Danio rerio
Source: TFLink, small- and large-scale evidence

Targets, continued:
ddhd1b, csnk2a1, tspan15, dnajb2, naif1, gjc4b, mark3b, pck1, hlfb, nlrc5, pdk1, mthfd1l, tuba5, slc19a2, phf1, glmna, znf740b, ccr6a, tcima, cenpo, mex3b, ndufaf1, lrriq1, ubl3a, taar19p,
zfyve1, mnx2b, ell, mpp2a, cox5ab, ube2ia, tepsin, trim45, nup107, clec16a, cd7al, si:ch211-257p13.3, dipk1b, fntb, lnp1, tbxta, arl6ip5a, bicra, lsm14ab, tax1bp1a, zdhhc18b, adipor1a, six3a, pdpn, pgbd4,
tat, ccdc85ca, s100t, si:ch211-153j24.3, etaa1b, tmem106c, phyhipla, cdc14ab, shdb, sptan1, si:ch73-299h12.9, egln2, tmcc3, smg9, prph, ccnh, rnd3a, fabp2, dnajb1b, neurod1, u2surp, ksr1b, mbnl2, kdm1a, crb1,
psmc3, rabgef1, dynlt3, nlgn2a, txnipa, kmt2ba, piga, plagx, cwf19l1, foxb1a, noto, ggt5a, nrxn1a, rab11fip3, pa2g4b, nrbp1, nfe2l2a, eif2s1b, rbpja, neurod2, myh10, ankmy2a, csrnp2, vcpip1, sst1.1,
parn, crcp, psmd1, rerglb, ypel2b, naa50, mitfa, zgc:174288, vps37ba, si:ch211-221f10.2, cep131, nop16, jkamp, sox11a, lrrc51, si:ch211-106e7.2, tpgs1, ece2b, si:dkey-100n23.5, ash1l, ascl1a, pde6ha, lcorl, stard3nl, nhsl1a,
fdx1, agrn, lamb1a, gpr135, paxbp1, afap1, dnaaf10, tmtopsb, dusp23b, fhit, lmf2a, nudc, tlx2, dbi, esco1, brd2a, rarab, dync1i2a, tceanc2, srsf2a, mocs1, fbln2, si:dkeyp-68b7.5, asic4a, mxi1,
kctd13, ndst1b, suv39h1b, ccdc149b, dmtn, tmem30b, ebf1a, asah1a, cdh5, ttc6, cnih3, zfat, cfap410, lamtor4, fam53b, pygb, prkcdb, wfdc2, trib3, si:dkeyp-113d7.1, cpeb4b, si:dkeyp-14d3.1, mgaa, si:ch211-66k16.27, obscnb,
prr12b, nr2c2ap, casp9, nubp2, large2, ube2l3b, vezt, eme1, ctsba, nmrk2, sack1gb, ntn2, sgca, rpl19, ppip5k1a, med10, si:ch211-284e13.6, nampt3.1, cadpsb, abracl, nudt1, rad51ap1, mt2, trim24, rsl24d1,
ano5b, cenpw, pex2, ano9a, ahsa1b, tipin, afg1lb, akap8l, btbd7, slc7a14a, si:dkey-32e23.4, scp2b, cept1b, med17, mtrex, snapc4, wnt2bb, nkx3.3, nrg2a, tmem106ba, erh, tbc1d20, nrg1, eif5a, btf3,
tmem187, lbx1b, nisch, si:ch211-241b2.1, ptpreb, grtp1a, ikzf2, tnrc6c1, selenoo1, pak4, spata2, sec61a1a, mn1a, unc5b, gnai2a, ehmt1a, srrm1, crbn, coa4, hint3, cd44a, slc35f6, si:dkey-239h2.3, si:dkey-234h16.7, rims2a,
vwf, ino80c, tmem178a, sfxn3, mknk1, prickle1b, tspy, bckdhbl, mcm3l, frk, cog1, msx3, sh3gl1a, lats2, cdipt, tatdn3, si:dkey-33c12.12, znf1154, tmem114, znf654, tom1l2b, jpt1a, mpv17, mrpl54, samd1a,
pkp4, si:dkey-108k21.21, znf609b, ankrd22, si:dkey-12j5.1, bicral, plin2, trmt11, ppp2r3c, trpc4apa, med23, asb13a.1, synm, si:dkey-286j15.1, cdc23, jupb, rpl5a, LOC572297, abca5, scn8ab, cplx4c, rbck1, pdxp, usp38, badb,
LOC103911751, cnp, ifit11, spred2b, m6pr, rbis, umad1, cacng5a, cct7, ephb4a, hmgn3, rnf6, rab3c, mkln1, meak7, rbm12bb, ugt2a4, vaspb, mtx1a, pdxkb, armc6, ftr82, rit1, zfyve27, fgf19,
bhlha15, orc1, mettl21a, ppp1r14bb, caprin2, slc67a1, gmpr2, notch3, avl9, ciroz, gfra1a, hbs1l, pnp5a, mlnl, tprn, stx18, LOC101882355, hes1, cox7a1, wdr47a, l1cama, bpgm, tgfbrap1, galnt16, rcor2,
cdc42ep4a, si:ch211-201h21.5, si:dkey-108k21.19, arpc1a, nab2, hccsa.1, ankhd1, ccdc77, ttc23, zgc:162707, colgalt1, aig1, rbpjb, malsu1, lrrc8ab, cnpy4, smcr8b, brd3a, spsb1, efna1a, zbed4l2, si:rp71-19m20.1, faf2, ppp1r15b, psmd4a,
bsnd, si:rp71-1h20.9, e2f8, lamtor5, ccn1, si:ch211-195b13.1, osbpl1a, hmbsb, camkva, mn1b, LOC571446, ormdl2, rrbp1a, nrp2a, tbx2a, dnajc30b, arpc5la, si:ch211-132g1.3, si:ch211-62a1.4, scara5, mtmr8, wnk1a, fxyd11, nek11, arl6ip1,
pspc1, rfx1a, polr1g, adgrv1, acsf3, npat, tlcd3ba, fgf12a, mon1a, lrrc59, dyrk4, mad2l1bp, mgat5, pbrm1l, mertka, asb13a.2, septin12, tma16, si:dkey-1b17.5, npm1a, mtx3, eno1a, stk38l, rpl21, gtpbp10,
cyth1a, hmgb1a, tafa5b, cyp51a1, atf4b, eif4g1a, eif4ba, nr2f1b, inavaa, snrnp27, raver1, wdr81, znf143a, LOC100330554, gtf2e2, smg7, rasd2a, selenot2, klf7b, mapre1a, rpl38, capzb, pcdh20, nme7, rps25,
hoxb5a, mlh1, glyctk, cab39l1, kcnf1b, mrpl48, smpd2b, nkx3-2, boc, ptges2, adnpa, cyp46a1.4, tmem35a, ednrba, atrx, pygma, arap3, arid3a, ywhabl, pfkfb2a, get4, fcho2, psmf1, si:dkey-12e7.1, kctd10,
lrrn1, fastkd4, mpzl1l, rpp30, trmt5, furina, zmat3, ttn.1, dazap2, rgs12b, cgnl1, mrps27, pdgfra, crnkl1, lrrc41, arglu1b, rxfp3.3a3, pla2g15, bach1a, arrb2b, rnf121, znf1028, ripply1, znf1014, capslb,
pkn1a, hmox1a, pdzd2, cyp1a, leng8, tph1b, ccnb2, slc5a5, olfm2a, tnrc18, mindy1, foxl2l, ppp1r14ab, si:dkey-175g6.2, jun, smad6b, nkx1-2a, atg2a, dnai4, sos1, cul3b, ipo9, polr2eb, mical3a, psme2,
si:ch73-314g15.3, nat10, dnajb12b, mbpb, dbf4b, si:dkey-195m11.8, npc1, golph3b, dna2, si:ch211-13k12.2, tmem81, smurf2, adamts7, drd3, mtfr1, a2m2f, frmd8, dlx4b, vps52, mfsd13al, treh, jpt2, tshr, hcn3, snx22,
slc7a8a, pkd1l2a, hsf2, smarcd3b, hmgb3b, trim13, ube2na, esrrga, borcs8, atp6v0b, lsm6, tmem41aa, LOC147845542, gpatch8, fosb, isl2b, tmem243a, memo1, igf1ra, si:dkey-47k16.4, cib2, ctbp1, mettl5, hmg20a, steap2,
syf2, tmem208, cdh12a, slc4a1ap, dclk2a, gsna, lrp1ab, tslig3a, rrp1, gmppab, ptges, sos2, nipa2, uqcc1, gpatch4, LOC557306, napepld, mlec, bap1, foxa1, tshz3a, acss3, rps6kal, mgat4a, mbtps2,
cd302, b3gat2, prrt2, pym1, dlgap4b, nkx2-3, six4a, mrs2, pou2af3, mnx1, tbpl1, si:dkeyp-55f12.3, ubr7, rabl3, slc27a4, trim71, sh2d3ca, rnf145a, btbd3a, hnrnpa1a, heca, shhb, psmb7, si:ch73-368j24.11, zp3e,
rprmb, znf827, dgcr8, mrps18b, gbgt1l4, foxo3a, tm9sf4, spon1b, phf23b, jakmip2, pxmp2, si:ch211-117k10.3, atxn7l3a, tusc3, rfx2, prpf31, arfip2b, nfe2l3, si:ch211-89o9.6, elapor1, psmd5, pou2f3, snx29, adob, snip1,
si:ch211-128m15.3, slco3a1a, dzip1, emp1, borcs7, helz, tiam1b, LOC100535121, dlg1b, mybl2a, tbc1d30, maip1, cdk12, macf1a, egln1b, si:ch211-262h13.3, vamp7, casp23, cyth4a, nfyba, si:dkey-50i6.6, dip2ca, ndufs2, tuba8l2, si:ch211-162i8.4,
LOC799265, adat3, ek1, crkl, psma5, dock4b, aurkaip1, rhoab, limch1a, cbx5, pcdh1b, hipk2, ccnj, appbp2, si:dkey-34e4.1, banf1, znf646, eif3c, jam3b, map4l, srsf3b, tox4a, kyat3.2, zdhhc20b, dtl,
man2a1, pcnx1, ppp1cb, nip7, pex13, si:dkey-33c14.7, rad21a, tpst1, krtcap2, appl2, mul2, klhl15, vegfab, aknad1, sumo3a, nox1, si:ch211-111e20.1, gdpd5b, fam49a, pdhx, elp2, eef1b2, atg13, uhrf1, pinx1,
sgsm2, slc38a3a, cdk1, cst3, ift88, pfkfb4a, tssc4, si:rp71-1h20.5, golga1, ppp1r12a, fkbp7, naa80, miip, rbm4.3, nat16, palb2, dync1li2, gps1, izumo1, antxr1d, gabrg2, dscamb, slc39a1, si:ch211-129c21.1, pitpnm3,
iffo1a, arv1, ptp4a2a, wnt11, nrf1, cdc40, fxyd6l, shda, api5, paqr5a, pdcd2, pax7a, ftr79, mapk8a, mybpc3, LOC100002141, taldo1, arl8ba, neurod6a, si:dkeyp-75h12.7, tlnrd1, tefb, snx6, g6pd, kifc3,
chico, mpped2, alg14, ercc8, surf6, lims1, cyp26c1, dnajc14, ovol1a, tm9sf2, prdm12b, sh3bgrl, marchf5, ctdsp2, zbtb24, si:ch73-111k22.3, rap1b, slc22a15, si:ch73-138e16.4, cldn11b, mrps16, si:ch211-126j24.1, timeless, rasa1a, commd5,
hs2st1a, cdk2, si:dkey-56m15.7, pias1b, gpd1l, man1a2, si:dkey-16l2.16, paics, batf, syt11a, cd164l2, rps27.1, tut1, wbp1, otx5, tra2a, phb1, s1pr1, plk3, si:ch73-301j1.1, ets2, atp5mc3a, nckipsd, bicdl2l, jag2b,
klf17, mblac1, hoxa9b, ebpl, anln, sumf2, f2r2.1, senp3a, arih1l, arl4ab, tmem179b, jagn1b, robo2, pan3, patz1, erlin2, chchd1, purbb, chd4b, olfm1b, wdr83, gucy1b1, si:ch211-107e6.6, myl7, prkchb,
si:ch211-59o9.10, bif1.1, srrm2, rbm5, suox, prcc, lin28ab, mtmr3, ttll9, ptpn9a, mia, si:dkey-244a7.1, adpgk, polr3c, tshz3b, itprip, cnbpb, susd4, dlx4a, chaf1b, atxn7l3b, cyp2r1, rab2a, brd1b, psma4,
hes3, zgc:171673, si:ch211-160o17.3, arl13b, gpr161b, rpl13, si:dkeyp-72a4.1, myo10l3, hivep3a, aarsd1, rpl3, dynll2b, ccnt2a, cdc37, ltn1, cenatac, si:dkey-112a7.4, ebf2, cntnap2a, tamm41, six7, rbfa, cox10, h3f3a;h3f3b.1;h3-5;h3f3d, prdx5,
bif1.2, rapgef1b, lrrn3a, rmdn3, klhl13, ocrl, itga9, cd63, nudcd3, mrpl47, higd1a, fam193a, arf2a, st8sia7.1, tp63, bmal2, ccdc74a, hs3st4, coq8ab, mag, mrps33, rps6ka5, si:dkey-106n21.1, rcor1, serpine2,
alcamb, rabif, cyb5r1, ctsz, h2az2a, LOC100537771, osbpl10b, tardbpa, ptch1, rpl39, fkbp10b, lamtor2, ttc9c, cdan1, tagapa, phkg2, pogzb, coro1ca, bcl2l10, nono, tpcn1, rnf20, naa30, si:ch211-246i5.5, si:ch211-114c12.2,
ddx56, lnpkb, tgm1l2, rbm7, lamc1, mhc1zaa, nopchap1, vars2, pnpla8, ankhb, srsf1a, emx1, scarb1, odf2b, dvl1a, si:ch211-214e3.5, and3, LOC100000713, tmem147, gpkow, fam107b, klf13, ptbp1a, copa, supt20h,
palm1b, camkk1a, nsun3, tmem39b, abcf2a, s100b, xpo1a, gna15.1, asl, nrn1b, rassf3, tktb, yy1b, ubtf, nck2a, rps16, zdhhc18a, cry3b, tmem179, slc7a9, foxd1, tmem106a, si:dkey-15h8.10, zc2hc1c, kcnh1a,
shisa10.1, tmem120b, htr7c, st6galnac5a, get3, bmp2b, znf576.2, si:ch211-140m22.7, usp22, cd82a, LOC100330644, si:dkey-77f5.6, trpc5a, got1, hdac10, acot16, mrpl17, zbtb2b, kyat1, abhd14b, ptpdc1a, hpse2, dusp8a, tnikb, si:dkey-77f5.8,
trim33, atp5pb, mmut, marcksb, tp53rk, hspg2, kat2a, mibp2, cct5, usp24, lsm12b, coa3a, gss, rsrp1, cenpe, mrpl36, rps8a, fbxo44.9, dnajc21, hycc1, myo9bl, ubash3bb, bcl10, pfdn2, faah,
rad51, prg4b, sat1b, kdm4ab, parp1, gskip, hesx1, sec22bb, lhx2a, prnprs3, trmt2b, tfdp1a, aldh3a2a, enpp4, nsmce1, thop1, parp2, qpctlb, uqcrc2b, mrto4, tmem107l, tmeff2a, sona, txn2, lats1,
smad2, sall3a, hspbap1, glsb, kansl3, ap3d1, nfic, csnk2b, mxd3, rapgef2a, ints14, eral1, dalrd3, mrps17, nucb1, nudt4a, ghdc, thrb, erich2, hps5, slc25a18, hist1h4l, inka2, alpi.1, shox,
vps39, cacnb1, morn2, tomm40l, ankrd33ba, slc24a1, map3k22, btbd10a, plcd3b, hecw2a, bcar1, zgc:110216, si:ch211-191i18.4, si:ch1073-80i24.3, nudt5, tmem51b, spry4, slc36a4, prss16, tspan2b, itga11b, fam216a, cnot7, rangap1b, mst1,
rab11fip4b, tyw2, rab6ba, si:dkey-15h8.17, si:ch211-196c10.15, dscc1, tgfbr2b, rps28, si:ch211-190p8.2, rock2a, slbp2, zic2a, b9d1, gabrb3, si:dkey-243i1.1, igf2bp1, plpp1a, alad, rflna, si:dkey-20i10.7, foxo1b, gripap1, phldb2b, si:dkey-251i10.1, nudt13,
traf2b, ctdspl3, frs2a, usp30, stmn1b, plag1, rgs12a, ckap4, LOC103910708, efr3ba, usf1l, xpo4, mttp, msrb1b, prph2a, slc33a2, hmga1b, nr2f1a, vps54, gjb1a, tha1, prc1a, tiparp, dnajc24, hunk,
smurf1, rfwd3, ppcs, arhgef2b, lss, mef2b, myt1a, hs6st2, etv5b, LOC567472, nog3, si:dkeyp-34f6.4, btg3, ndor1, sec31b, ankrd10a, dacha, kdm6ba, rad1, mfsd8, wee1, ror2, sgf29, pcgf5b, slc25a55a,
cdc42, hoxc6b, scamp1, tecpr1b, srpk3, sfr1, si:dkey-65j4.2, cry5, ier2b, g3bp1, urod, ttc3, atl1, rbl1, ndufa1, cox20, psap, rps6ka3a, szrd1, dpcd, cracr2b, adgrg2a, armc5, klf3, nfkbil1,
frmd6, gar1, nanp, cenpv, socs7, cep170b, sort1a, foxm1, dcp1b, tesk2, gucy2g, p2ry1, si:dkey-11o1.6, bdh1, ccna1, mgat1b, mcm3, llph, slc6a15, rhocb, kmt2ca, ppm1ba, gnao1a, mpv17l, kdm5bb,
jmjd6, si:ch211-189a15.5, phf13, pard3bb, nsd1a, dusp3a, dynlt1b, myo1b, slc25a47a, bsdc1, arf6b, sun1b, znf143b, bbs12, klf9, fnbp1l, tapbpl, nmu, dhx40, nedd4a, kif4, si:dkey-73n8.3, epdl2, vwc2l, rdm1,
ndufa7, fbln5, nadk2, sdr42e1, mat2b, mrpl46, tmem259, clpxb, foxq1b, hsd17b12b, sin3ab, uggt2, meig1, fbxw10, arl6, med15, otx2b, sec22ba, tmem98, chfr, ube2g1b, si:ch211-158d24.2, cd58, hecw1b, rspo3,
ext1b, pimr212, vav2, sfmbt1, tspo, si:dkey-23a13.22, rbm33a, arl4d, armc10, polr2l, tspan14, rai14, oxsr1b, znf385d, si:dkey-97l20.6, arl15a, mpnd, cnot8, foxj3, zfyve21, mgll, slc37a4b, mmgt1, grip1, cd37,
rhoca, hsd17b8, rhno1, asphd1, vwc2, cxcl11.5, yars1, zmp:0000000755, tjp1a, srsf3a, l1camb, ctnna1, or93a2, maoa, dhps, morn5, hspe1, olfcd3, ssx2ipa, eif2s2, sgtb, hmgn7, tank, im:7138239, mapk12a,
mad1l1, ftr38, coq9, mrpl13, bud31, dock7, ccnc, amd1, arl8, csdc2a, maf1b, gkap1, arl8bb, plekhm3, tex261, gc2, echdc3, si:ch211-258f14.2, flot1a, med4, phaf1, serpinh1a, si:ch73-167f10.1, gpc6a, ttf1.2,
dok6, edc4, u2af2b, soat1, gorasp1a, rpl41, tob1b, fnip1, srd5a1, gbf1, bhlhe22, hsd20b2, kat5a, btr29, dnal4b, msl1a, b4galnt3b, fam117aa, nkx1-2b, tlcd2, si:ch73-109d9.1, zmynd12, nelfe, foxo3b, sigmar1,
si:dkey-21a6.5, mmab, otulina, si:dkey-182i3.9, usp36, cntnap5l, rad51d, edc3, or80a8, tubb5, fam167ab, spint2, snw1, nhsb, akt2, shank2a, atp13a3, bmpr2a, mcm3ap, igf2r, mapk8b, bahcc1b, gramd1c, alms1, sltm,
crhr2, ube2f, asf1bb, setd1ba, si:dkey-28b4.8, rcn1, nmt1a, bmp1a, b3gnt2b, etnk1, cemip2, slc25a20, si:dkey-211f22.5, thoc3, lamp2, hps4, marveld2b, pam16, cep76, ercc6, pcyt1bb, per1a, polr1e, yipf4, ywhaba,
si:dkey-112m2.1, tmem67, rnf150, si:dkey-112e17.1, nup153, myo5ab, ptbp1b, fgf13b, micu2, enoph1, tmem231, tfpia, mbtps1, pbld2, tti1, epb41l4b, fnbp4, epc1b, bckdhb, tsr2, nog1, exosc8, auts2a, cox7a2a, zc3h15,
acaca, islr2, copb2, uqcrh, tmem9b, neurod6b, si:ch211-195m9.3, gabarapl2, uqcrc1, bcor, mboat2b, kcna1a, si:dkey-156n14.3, usp14, fyrd1, gli2a, akt3a, aspm, gpr185b, cry2, atp6v1ab, zftraf1, tbc1d4, hnrnpaba, dnah9l,
lias, dctpp1, entpd6, lancl1, vmp1, synrg, tsc22d1, aatf, ano2b, micos13, si:dkey-102c8.3, lpar3, ints7, gria4b, ints9, guca1aa, e2f6, znf1009, fam110d, her8.2, tfap2b, tab3, ankrd44, neurog3, kcnip1b,
hltf, ksr2, me3, ccdc82, pdcd10b, cebpz, mark4a, rac1a, slc66a1, pdgfbb, uqcc3, cul1a, lzts3b, tspan4a, crb3a, erc2, eaf2, rrs1, ngfa, ptpn18, tyro3, pnpla7b, fra10ac1, tbcelb, pja2,
gabpb2a, tomm20a, xkrx, hprt1l, ndst3, azi2, pold1, nptnb, wnt11f2, midn, si:ch211-276i12.9, rerea, oaz1b, ogfod1, hoxa11a, LOC110438398, mrpl49, si:dkey-108k21.10, rreb1b, dnajb12a, ifi27.5, si:ch73-364h19.1, lin7b, tdgf1, tescb,
prr12a, rybpb, slc25a24, rhbdf1a, arhgap21b, acin1a, entpd1, gadd45ab, gbe1a, cdh26.1, tcp11l2, pth1r, trabd2b, dzank1, ik, pfkfb4b, bcar3, myo5aa, kcnq2a, timm17b, sp5b, eprs1, bbc3, limk2, dnajc3a,
med6, efnb3a, cdh1, cmtr1, slc25a32b, bmp4, myorg, tmem268, dpy19l1l, hoxb10a, lad1, tomm22, kif3b, naa20, ddx39b, pebp4, znf296, yju2, arl5c, prr7, rb1, si:ch211-14a17.11, gfi1ab, snx19b, spag5,
kank2, snrpd3, tmem94, fev, foxg1c, gpr37l1a, atp6ap2, ddx17, katnip, hmgxb4a, si:ch73-158p21.7, rhbdd1, pacsin1b, tcf7l1a, tbl1xr1b, rbm19, ywhah, si:dkey-31g6.4, orai1b, romo1, ero1b, uvrag, gsc, nfyc, akr1b1.2,
si:dkey-34d22.1, mrpl14, cdc14b, tmpob, rnf11b, lrig2, pbdc1, nudt9, sc:d0202, prkx, b3glcta, ugdh, ube2d3, drg2, gdap2, chd6, sobpb, mtap, mrps2, imp4, ldah, btr23, rab8b, si:ch211-225h24.2, nanos2,
mpv17l2, vcp, si:dkey-66i24.8, dglucy, stard8, odf3l2a, hs3st3b1b, si:rp71-45k5.2, hadhaa, zmat2, simc1, wnt2ba, pcmtd1, waplb, etaa1a, adam19b, zpr1, fndc3bb, ddx19b, znf148, acvr2aa, ventx, myo6b, pfn2b, mroh1,
man2b2, si:ch211-209l18.2, acer1, nr3c2, nxf1b, diablob, slc38a6, atp5po, wnt3a, prozb, sh3bp4a, myo9b, si:ch73-350k19.1, bambia, coro6, armc7, ccnl1a, spc24, slc25a19, cops8, rundc3b, esrp2, rps12, ppp1r3da, si:ch211-202a12.4,
rnf8, chordc1a, hdhd5, brd4, bloc1s6, tnfsf12, ercc4, farsb, aars1, ndufa8, ubac1, slc30a1b, si:dkey-253d23.9, dachd, senp7b, ccdc106b, fam3a, slc16a9b, bcl9, sptbn5, eif1axb, stpg1, dvl2, si:ch211-255f4.5, nedd4l,
rragcb, chpt1, bahcc1a, cers5, cep135, ublcp1, u2af2a, acyp1, kcp, tgoln2, cpxm1a, rer1, ksr1a, lrp8, men1, ripk4, hspb6, si:ch211-9d9.1, bpnt1, qars1, rc3h1a, naxd, plcb3, si:ch73-208g10.1, phactr3b,
letm1, zcrb1, znf1145, custos, soul4, dpm1, man1a1, gtf2a2, h2az2b, ap5z1, septin6, dnajc5ga, zgc:194285, kcnk6, adora2aa, mcoln1a, slc2a1b, usp25, fxr1, si:ch211-207d6.2, mknk2a, cxcl12a, slc26a11, cox18, lgals2a,
hnrnpub, sebox, si:ch211-117c9.5, vax1, ssr3, asxl1, si:ch211-51h9.6, epm2a, dnajc15, arhgef37, calr3a, nfil3-6, pals1a, hmgcra, caly, si:ch211-266o15.1, si:dkey-238d18.15, ppil3, srcin1a, ugp2a, si:ch211-40k21.9, necab2, gcgra, usp11, prpf4ba,
stk39, cyp27a1.4, mybbp1a, adm2a, nudcd1, troap, nars2, LOC100537850, bcat2, tmem132e, si:ch211-113a14.11, aqp11, her1, si:ch1073-153i20.5, mrps35, tsnaxip1, dvl3a, npsn, yipf5, mbip, bmi1b, nxt2, slc35f4, slc35a3a, nanog,
utp23, zmat4b, ap2m1a, ubash3ba, si:ch211-203d1.3, ubald2, tmem186, grip2a, exd2, irs2b, smarcad1b, c2cd3, rasa3, rae1, LOC100535931, hoxb5b, rgl1, hcfc1a, atad2, atl2, fbxw5, pafah1b1a, cecr2, tnpo2a, tubb2b,
ddhd2, spag7, aebp2, ube2ql1, ddx11, tmem175, tpma, tmem265, cpne5a, vps53, nfs1, ddt, ier3ip1, ankrd33ab, ftr23, arl6ip6, LOC569012, fbp1b, prkn, bnc2, lman2lb, fbxo3, arhgef28a, stx12, si:ch211-204c21.1,
slc30a5, si:ch211-218m3.16, si:dkey-121j17.6, si:dkey-66i24.9, clip2, mylipa, usp9, rnaset2, nedd8l, klf6a, taf1, pik3ip1, slc2a4rg, gnpat, mettl25b, gpx8, tal1, hnrnpa0a, si:dkey-174n20.1, met, ccne2, lrrc57, rpl23a, f7l, caln1,
nxph2a, irx4b, gstp1.2, paqr3a, stx11b.2, slc68a1a, map1sb, myca, cgna, thoc7, ptx4, prl, rps29, acap1, mapkapk3, eml3, glt1d1, cpsf3, rbfox2, plekhn1, copb1, nubp1, ddx55, tyms, si:ch73-138n13.1,
rfc4, ppp2r5d, vclb, slc20a2, cmc4, faah2a, kif2c, meis2b, cyp46a1.2, tcf7l2, katna1, alox5b.3, si:ch211-202f5.3, psmb6, cyp27b1, znf207a, slc6a17, ldlrad4b, mrpl4, zranb2, zmiz2, atxn1a, inhbb, grpel1, nfkb2,
mical2b, ptpmt1, ncor1, marchf7, gab1, shisa4, si:dkey-35m8.1, ndc80, stard13b, sumo1, gnb1a, nfe2, sox21b, rpl18, si:ch211-147h1.4, uts2r3, tmem138, atg12, pik3cg, col6a4a, si:ch211-150o23.2, ints12, rab39ba, otud7b, socs6b,
susd6, elovl5, hydin, vps35, foxd3, ubl3b, gbx1, hspb8, dusp14, prkg1b, tbx18, pkig, ldb1a, fanci, si:dkey-16p6.1, bckdk, ttf1.5, hprt1, arl3l1, vps13d, tex55, galt, saal1, si:ch1073-214b20.2, hmmr,
rab42a, arl2, scrt1a, rnf4, mettl15, rgs9a, fen1, iqgap1, atrip, chrm1a, lrrfip1b, camk1a, gch2, ccar2, atf7ip, ccl38.6, larp4aa, coq8aa, col2a1a, csnk1g1, ndrg1a, snd1, LOC100150236, syngr1a, gcat,
slc35a4, ghsrb, borcs5, lef1, si:dkey-12h9.6, htr2cl1, kpna5, coil, osgepl1, med13b, camkvb, trmt61a, mrpl2, pde10a, gphra, ucn3l, pik3r1, rtn4rl2b, zzef1, deptor, nitr3c, rpn2, nr5a1a, foxn3, si:ch73-138e16.3,
ctsh, acsl5, six6a, ahcyl2a, peak1, LOC797835, uacaa, espn, tafa5a, dmbx1a, dse, ppp1r13bb, lysmd1, ptgs2b, elovl8a, bnip2, ube2e3, sys1, erc1a, pimr109, slirp, svild, rap2b, cnn3b, rab5c,
si:ch211-216l23.2, dnajc5b, pars2, clcc1, fkbp3, stat6, psmc2, tbx5b, psmc6, ciarta, kptn, LOC794598, sirt2, pitx2, erbb2, emc3, pon1, cdc42ep4b, dnajc3b, atp6v1f, spred1, si:ch73-281k2.5, si:dkey-33c12.4, LOC100331497, eml5,
gna14a, ndufc1, them4, pdia4, nol10, afap1l1b, atp5f1d, itpk1b, vgll3, fth1a, cyth1b, rdh14b, kdm3b, spartb, comtb, mid1ip1b, spred2a, sult1st3, irs4a, epn3a, atp6v0a2a, hopx, adcy6b, net1, ehd4,
ppp1caa, rhot1a, minar1l, mplkip, fibpa, si:dkey-93m18.6, sec61b, etsrp, col7a1, fgf17, atp2a1, frem1b, tox4b, zcchc2, fam149a, pcnx2, boka, tnr, pls1, psme4b, polr1h, cyb5b, tpm3, vipr1a, sema3g,
fsd1, wdfy1, arl1, lmnb2, onecut2, ppp1r10, samtor, cnot3a, capns1b, elp6, avpi1, srgap3, rrad, cyp2y3, nlgn4xa, si:ch211-235m3.5, mrps12, dnajb4, mrpl42, si:ch211-162i14.1, nop10, tnfrsf9a, pnisr, si:dkey-201i6.8, samd11,
lmo4b, si:dkey-228b2.6, vps9d1, thtpa, map1lc3cl, dthd1, per2, hoxc1a, klf7a, atg4c, rnf157, ptpn23a, pank4, ppfibp1b, icam3, enc1, abhd17ab, stxbp4, dag1, rims1a, grin2ab, csrnp3, mpzl2b, arhgap17a, bcr,
tmem86a, slc15a1b, arhgef7b, phtf1, zmp:0000000524, pogza, septin7a, tent4a, faim2a, cep19, noc2l, pop4, slc1a2a, lgals1l1, alkbh2, faim2b, prim2, yrdc, pola1, arhgef6, fancl, aard, c1d, nr4a2b, cryzl1,
c1qbp, adamts8a, ppp2r2d, bud23, xpo1b, gchfr, snx33, snapc3, cth1, ctnnb2, brwd3, larp1b, asb15a, tmbim4, sil1, sat2a.2, si:ch211-139d20.3, nek8, tnfrsf11a, pkma, ppp4r2b, shox2, ubxn2a, supt5h, scg2b,
ftcdnl1, brinp3a.2, ankrd29, abcb9, dpf1, kcnk7, ngfb, ranbp3b, si:ch211-220f21.2, txnb, dnajc11a, camk2d1, isy1, fbxo25, mogat2, chmp3, mpripa, map2k6, cplx2a, pptc7b, irx1b, ammecr1, mrps22, gpcpd1, prpf38a,
snrnp25, dusp6, nr4a2a, rpl24, flrt3, creb1b, ptprua, nmrk1, tsc1a, bnip3lb, swap70b, si:ch211-209l18.4, wipf1b, trhde.2, gpr157, neurod4, kcnk3b, pik3c3, mcm7, tmem244, ghra, rps27l, map2k7, vsig10, tram1,
znf703, tent5ba, zfpm1, creb5a, copz2, ddx20, ehf, usp54a, metap1, spag6, ssr1, si:dkey-35i13.1, si:dkey-183c6.8, zar1l, spra, kif26bb, dhrs13b.1, cirbpa, cdkn1ca, zfpm2a, aldh18a1, rab18a, a2m3h, timm44, epas1b,
zcchc10, tie1, clk4b, nmba, aifm4, chsy1, slc17a6b, hyal3, lysmd3, sptlc1, vsx1, samm50l, dnm1l, hs1bp3, tril, ythdc2, zfand6, isg20l2, hnrnpca, lyrm4a, uba52, dnajc5aa, pabpn1, papss1, znf236,
LOC100332770, taf5l, akt3b, si:ch211-195p4.4, pus1, bnip3la, brd1a, oprm1, dhrs11b.1, usp6nl, rapgefl1, bmp15, cad, mapk14a, rrm2b, gabpb2b, ndc1, cers6, LOC100331077, sbk3, fgd1, rpl36a, pomp, atp13a2, sar1b,
cacnb2b, decr2, brat1, fli1, ywhaz, ndufs1, fsd1l, chmp5a, stk11ip, ifrd1, abcb10, tmx3a, ctcf, elf1, poldip2, zrsr2, zdhhc20a, amph, cry1a, rxrgb, gpr108, cacng7b, mfsd1l, abl1, si:ch211-103n10.5,
si:ch211-51f19.1, ccdc51, hrasb, surf4l, sacm1lb, bcl11aa, dusp22b, blvrb, cacna1ib, gmppb, rbm4.2, agap1, oat, ddost, otud1, cbx1b, mkrn2, pax3b, si:dkey-237g15.2, si:ch211-246b8.2, zbtb11, si:ch73-299h12.4, specc1la, gucd1, map7d1b,
bivm, ddx21, hint1, si:ch73-141c7.1, macroh2a2, aamdc, taok3a, prxl2b, depdc4, triobpb, atp5meb, si:ch211-107o10.3, rab5if, slc35g1, tbc1d23, ucn1, bbof1a, cbx3b, stac, hnrnpk, ap5s1, aldoaa, rela, hspa9, prr14,
si:ch211-57n23.4, kita, si:ch211-155k24.9, stmn2a, dennd6b, gnpda1, ptgis, wdhd1, asb18, rangap1a, nherf1a, mst1ra, atp1a3b, zdhhc15b, ergic3, tjp2a, coq4, cnot3b, mgrn1b, si:dkey-223p19.1, foxo6b, ubac2, stard3, rps6, csde1,
mfhas1, LOC794838, eif2s1a, ern2, tsc1b, mkxb, trps1, mxtx2, znf1157, zbtb20, itsn2a, stim1a, chrnb4, lhfpl2b, ndufb2, si:dkey-276j7.1, plk4, mtf2, batf3, ssh1b, nuf2, paqr3b, mlf2, mcmbp, ccdc57,
abhd17c, dcaf6, slc25a40, gna12a, asap2b, plekhm2, pabir2, vrk2, ttll12, p2rx4a, clic4, thrap3a, adtrp1, vamp5, chmp2bb, si:ch73-52f15.5, efhc2, nfyal, tmem38a, pold4, stard14, rbm27, cchcr1, fbxl18, pdap1b,
rhoaa, cyba, mapk8ip2, bloc1s4, lin28b, mrps31, srebf2, dnaaf1, rassf8a, vps72a, cip2a, si:dkey-7i4.10, rab11fip4a, ak3, znf1159, ctsc, crhr1, cfap126, nr1d2b, sfpq, znf1020, pcnt, cyriba, si:ch211-288d18.1, si:dkey-245f22.3,
her13, c1qtnf5, sf3b3, pitpnbl, slc16a9a, isl1a, dact3a, mfge8b, si:ch73-196i15.5, stil, pfkfb2b, si:ch211-266i6.3, atad2b, gsdmea, kmt5c, mettl17, dido1, mta2, ints6l, kctd6b, ssbp2b, myom2a, arf2b, brox, fosl1a,
cbx6b, sema4ba, maptb, chtopa, atp7a, ten1, map7d2a, zbtb3, cox6c, arl4aa, peli2, smim29, chrd, utp20, mrpl45, bysl, manf, smarcb1a, efnb2a, cntnap2b, blmh, ftr93, slc38a10, si:ch73-215f7.1, ddi2,
itpr1b, tbx4, smim13, si:dkey-284p5.3, auts2b, ahcyl2b, pcdh19, rpl23, prickle2b, nradd, junba, htr1b, lcat, grb10b, usp33, tmem115, rnf212b, epn1a, pcdh1a, ppig, mtfr1l, sypl2b, harbi1, si:ch211-189a21.1, tmem260,
il12rb2l, tnika, bcl7a, sipa1l1, tert, nampt2, bcs1l, znf770, cgnb, itgb3b, ndufaf7, emc2, b9d2, cdc6, cxcr4a, rnf14, kansl2, eef1akmt1, ddx61, supt7l, c2cd2, mettl9, mtnr1aa, uncx, acsbg2,
ubxn6, xrcc4, rab6a, znf1063, vrtn, micu3b, si:dkey-171c9.3, rhbdl2, pycr1b, gpr161a, hnf1ba, dlg1a, cdc50aa, zgc:110006, wipi2, ywhae2, lft1, mks1, si:ch211-271e10.2, fcf1, agpat3, mych, pou4f1, aldh7a1, csrnp1a,
cacng3a, fkbp1ab, maml3, hnrnph1, si:dkey-238m4.3, ttc13, lmnb1, helb, gpm6bb, uap1l1, erfl3, pomgnt2, tfeb, mapk15, nbeaa, si:dkey-24l11.2, rnf25, LOC141379105, ctdsplb, msrb1, nacc1a, dcaf12, dync2i2, atxn2, magi1b,
cdc26, asb5b, top1mt, rxfp3.3a1, znf521, apbb1, relb, sp5a, si:dkey-23a13.9, sgsh, cep63, mrrf, gra, si:ch211-235f12.2, zng1a, si:ch73-299h12.6, ndufv2, spen, b3gat1b, msi1b, b4galnt2.2, tbc1d17, nup160, slc12a7b, wnt8b,
arfip1, ptpn11b, astn1, rpap2, ncoa2, plcl1, prdm8a, amfrb, fam234b, dtymk, sat2b, ube2q2, elmo1, atp1b3b, pawr, si:dkey-182i3.10, ing4, htr7, znf76, igfbp6a, erbb3b, shcbp1, gins4, epha2b, pvalb9,
zdhhc8b, yes1, ppa2, vapb, pnp5b, pcdh9, ptf1a, si:ch73-93k15.5, phf11, pdcd6, acp1, bckdha, si:ch211-114l13.9, si:ch73-382f3.1, pcgf1, ccdc124
